microRNA set: BAK complex (GO:0097145)
Species: Homo sapiens
Database: miEAA, GO Annotations indirect mature

microRNAs (83):
- hsa-miR-6073
- hsa-miR-3689a-3p
- hsa-miR-363-3p
- hsa-miR-3184-5p
- hsa-miR-4425
- hsa-miR-30c-1-3p
- hsa-miR-4680-5p
- hsa-miR-378j
- hsa-miR-6754-3p
- hsa-miR-214-3p
- hsa-miR-361-3p
- hsa-miR-4506
- hsa-miR-7157-5p
- hsa-miR-148b-3p
- hsa-miR-7-5p
- hsa-miR-8073
- hsa-miR-122-5p
- hsa-miR-331-3p
- hsa-miR-887-5p
- hsa-miR-423-5p
- hsa-miR-4300
- hsa-miR-920
- hsa-miR-5591-5p
- hsa-miR-6788-5p
- hsa-miR-4507
- hsa-miR-32-5p
- hsa-miR-4790-3p
- hsa-miR-3679-3p
- hsa-miR-4710
- hsa-miR-148a-3p
- hsa-miR-128-3p
- hsa-miR-3145-5p
- hsa-miR-3606-5p
- hsa-miR-298
- hsa-miR-1272
- hsa-miR-15b-5p
- hsa-miR-30c-2-3p
- hsa-miR-4310
- hsa-miR-1-3p
- hsa-miR-3689b-3p
- hsa-miR-6787-3p
- hsa-miR-142-3p
- hsa-miR-3622a-3p
- hsa-miR-412-3p
- hsa-miR-25-3p
- hsa-miR-6726-5p
- hsa-miR-3940-5p
- hsa-miR-125a-5p
- hsa-miR-367-3p
- hsa-miR-92a-3p
- hsa-miR-1914-3p
- hsa-miR-1245b-3p
- hsa-miR-34a-5p
- hsa-miR-365a-3p
- hsa-miR-20b-3p
- hsa-miR-6734-5p
- hsa-miR-6090
- hsa-miR-6889-3p
- hsa-miR-181a-5p
- hsa-miR-30b-3p
- hsa-miR-6779-5p
- hsa-miR-6780a-5p
- hsa-miR-766-3p
- hsa-miR-3689c
- hsa-miR-221-5p
- hsa-miR-4308
- hsa-miR-125b-5p
- hsa-miR-1257
- hsa-miR-504-5p
- hsa-miR-3622b-3p
- hsa-miR-92a-1-5p
- hsa-miR-1273h-5p
- hsa-miR-5194
- hsa-miR-4450
- hsa-miR-6738-5p
- hsa-miR-6765-3p
- hsa-miR-375-3p
- hsa-miR-92b-3p
- hsa-miR-6757-3p
- hsa-miR-6839-5p
- hsa-miR-1227-3p
- hsa-miR-30a-5p
- hsa-miR-6827-5p
